Kinase: LYNB.LYN
Species: Homo sapiens
Database: PTMsigDB
Category: kinase substrate sites from in vitro kinase-to-phosphosite screens

Substrates and sites (109):
- HNRNPUL1 (heterogeneous nuclear ribonucleoprotein U like 1): Y68
- CDC5L (cell division cycle 5 like): Y459
- PGAM1 (phosphoglycerate mutase 1): Y92
- ACTR3 (actin related protein 3): Y16
- NELFE (negative elongation factor complex member E): Y367
- RPL4 (ribosomal protein L4): Y264
- FLNA (filamin A): Y1604; Y1632
- MAPRE1 (microtubule associated protein RP/EB family member 1): Y268
- EWSR1 (EWS RNA binding protein 1): Y222
- RIPK1 (receptor interacting serine/threonine kinase 1): Y341
- ACBD3 (acyl-CoA binding domain containing 3): Y492
- PLEC (plectin): Y3225
- FDPS (farnesyl diphosphate synthase): Y51
- CAMSAP2 (calmodulin regulated spectrin associated protein family member 2): Y634
- CTNND1 (catenin delta 1): Y257
- SF3A3 (splicing factor 3a subunit 3): Y479
- PPP1R13L (protein phosphatase 1 regulatory subunit 13 like): Y259
- ACP1 (acid phosphatase 1): Y132; Y143
- PARVA (parvin alpha): Y124
- RPL7 (ribosomal protein L7): Y82
- EMD (emerin): Y161; Y167
- EEF1A2 (eukaryotic translation elongation factor 1 alpha 2): Y29
- DSG2 (desmoglein 2): Y968; Y979
- CTTN (cortactin): Y141
- DIAPH1 (diaphanous related formin 1): Y365
- BID (BH3 interacting domain death agonist): Y100
- BCAR1 (BCAR1 scaffold protein, Cas family member): Y433
- UMPS (uridine monophosphate synthetase): Y199
- RCC1L (RCC1 like): Y216
- ATP2B1 (ATPase plasma membrane Ca2+ transporting 1): Y1093
- CAPZB (capping actin protein of muscle Z-line subunit beta): Y232
- NONO (non-POU domain containing octamer binding): Y176
- SEC16A (SEC16 homolog A, endoplasmic reticulum export factor): Y311
- RBM17 (RNA binding motif protein 17): Y214
- IRS2 (insulin receptor substrate 2): Y632
- AP1AR (adaptor related protein complex 1 associated regulatory protein): Y110
- HSPH1 (heat shock protein family H (Hsp110) member 1): Y805
- LYN (LYN proto-oncogene, Src family tyrosine kinase): Y316; Y321; Y193; Y194; Y306; Y460; Y473
- EDC3 (enhancer of mRNA decapping 3): Y225
- CCDC86 (coiled-coil domain containing 86): Y109
- TJAP1 (tight junction associated protein 1): Y277
- TJP1 (tight junction protein 1): Y1281; Y1275
- BAIAP2L1 (BAR/IMD domain containing adaptor protein 2 like 1): Y380
- HBS1L (HBS1 like translational GTPase): Y58
- DIDO1 (death inducer-obliterator 1): Y1700
- YTHDF2 (YTH N6-methyladenosine RNA binding protein F2): Y37
- TRIP6 (thyroid hormone receptor interactor 6): Y55
- DSTN (destrin, actin depolymerizing factor): Y82; Y85
- WDR44 (WD repeat domain 44): Y11
- AIP (AHR interacting HSP90 co-chaperone): Y203
- MISP (mitotic spindle positioning): Y95
- KLC2 (kinesin light chain 2): Y357
- CDK13 (cyclin dependent kinase 13): Y399
- RAB7A (RAB7A, member RAS oncogene family): Y183
- PRRC2C (proline rich coiled-coil 2C): Y164
- OCIAD1 (OCIA domain containing 1): Y199
- STAM2 (signal transducing adaptor molecule 2): Y371
- MCM5 (minichromosome maintenance complex component 5): Y11
- OSBP (oxysterol binding protein): Y767
- ATG2B (autophagy related 2B): Y2012
- BROX (BRO1 domain and CAAX motif containing): Y299
- DNAJA1 (DnaJ heat shock protein family (Hsp40) member A1): Y7; Y8
- LRRFIP2 (LRR binding FLII interacting protein 2): Y142
- PSMB5 (proteasome 20S subunit beta 5): Y133
- DNAJC21 (DnaJ heat shock protein family (Hsp40) member C21): Y81
- INPPL1 (inositol polyphosphate phosphatase like 1): Y190
- UPF1 (UPF1 RNA helicase and ATPase): Y1107; Y947
- HTATSF1 (HIV-1 Tat specific factor 1): Y650
- HDLBP (high density lipoprotein binding protein): Y358
- SLC7A6OS (solute carrier family 7 member 6 opposite strand): Y300
- P31941-2: Y118; Y124
- COPA (coat protein complex I subunit alpha): Y579
- NFKB1 (nuclear factor kappa B subunit 1): Y60
- CDK6 (cyclin dependent kinase 6): Y24
- NSFL1C (NSFL1 cofactor): Y95
- SAP30BP (SAP30 binding protein): Y149
- NUCLEOLIN (nucleolin multifunctional protein): Y462
- DSP (desmoplakin): Y56
- PSMC5 (proteasome 26S subunit, ATPase 5): Y113
- LMNA (lamin A/C): Y45; Y211
- LPP (LIM domain containing preferred translocation partner in lipoma): Y317
- RAB1B (RAB1B, member RAS oncogene family): Y5
- HCK (HCK proto-oncogene, Src family tyrosine kinase): Y390
- DBI (diazepam binding inhibitor, acyl-CoA binding protein): Y29; Y32
- EIF3L (eukaryotic translation initiation factor 3 subunit L): Y36
- SHMT2 (serine hydroxymethyltransferase 2): Y207
- RPL23A (ribosomal protein L23a): Y74
- CMBL (carboxymethylenebutenolidase homolog): Y165
- PPP5C (protein phosphatase 5 catalytic subunit): Y313
- RPL10 (ribosomal protein L10): Y57
- PABPC1 (poly(A) binding protein cytoplasmic 1): Y291; Y297
- FASN (fatty acid synthase): Y2454
- FLNB (filamin B): Y1407; Y146; Y150
- SRSF9 (serine and arginine rich splicing factor 9): Y214; Y221
- VIM (vimentin): Y53; Y61
- CNOT12 (CCR4-NOT transcription complex subunit 12): Y202
- CTH (cystathionine gamma-lyase): Y60
- BCLAF1 (BCL2 associated transcription factor 1): Y784
- HNRNPA3 (heterogeneous nuclear ribonucleoprotein A3): Y351
- PXN (paxillin): Y88
- MOB1B (MOB kinase activator 1B): Y26
- NUP62 (nucleoporin 62): Y422
- SCAMP3 (secretory carrier membrane protein 3): Y35; Y41
- HNRNPA2B1 (heterogeneous nuclear ribonucleoprotein A2/B1): Y247; Y347
- HSPB1 (heat shock protein family B (small) member 1): Y133
- RIF1 (replication timing regulatory factor 1): Y1662
- PDLIM1 (PDZ and LIM domain 1): Y306
- PKP3 (plakophilin 3): Y176
- SCYL1 (SCY1 like pseudokinase 1): Y624
